# Naive B cell, Nasal polyp

Organism: Homo sapiens
Source: CellMarker 2.0
Tissue: Nasal polyp
Condition: normal

Marker genes (3):
- CD19 (CD19 molecule): experiment (PMID 34050324)
- CD27 (CD27 molecule): experiment (PMID 34050324)
- IgD: experiment (PMID 34050324)

Cell Ontology: CL:0000788
Papers: Extrafollicular IgD+ B cells generate IgE antibody secreting cells in the nasal mucosa. Mucosal immunology 2021 (PMID 34050324)
